Organism: Homo sapiens
Source: miEAA, miRTarBase mature

microRNAs (69):
- hsa-miR-3941
- hsa-miR-4259
- hsa-miR-362-3p
- hsa-miR-544a
- hsa-miR-495-3p
- hsa-miR-6715b-3p
- hsa-miR-7-1-3p
- hsa-miR-5688
- hsa-miR-603
- hsa-miR-371a-5p
- hsa-miR-3158-5p
- hsa-miR-1262
- hsa-miR-4306
- hsa-miR-548h-3p
- hsa-miR-6129
- hsa-miR-3606-3p
- hsa-miR-21-3p
- hsa-miR-6813-5p
- hsa-miR-6771-3p
- hsa-miR-6858-5p
- hsa-miR-4710
- hsa-miR-513c-3p
- hsa-miR-548ac
- hsa-miR-3919
- hsa-miR-489-3p
- hsa-miR-935
- hsa-miR-6124
- hsa-miR-4689
- hsa-miR-548bb-3p
- hsa-miR-221-3p
- hsa-miR-6715a-3p
- hsa-miR-6736-5p
- hsa-miR-1205
- hsa-miR-548ax
- hsa-miR-3185
- hsa-miR-6085
- hsa-miR-186-5p
- hsa-miR-577
- hsa-miR-802
- hsa-miR-548d-3p
- hsa-miR-3150b-3p
- hsa-miR-8485
- hsa-miR-320a-3p
- hsa-miR-6738-3p
- hsa-miR-571
- hsa-miR-4258
- hsa-miR-5195-5p
- hsa-miR-539-5p
- hsa-miR-122b-3p
- hsa-miR-4428
- hsa-miR-4294
- hsa-miR-185-5p
- hsa-miR-548z
- hsa-miR-4283
- hsa-miR-3133
- hsa-miR-548ao-5p
- hsa-miR-513a-3p
- hsa-miR-548as-3p
- hsa-miR-651-3p
- hsa-miR-329-3p
- hsa-miR-1184
- hsa-miR-4437
- hsa-miR-4701-3p
- hsa-miR-17-3p
- hsa-miR-4644
- hsa-miR-6741-5p
- hsa-miR-4784
- hsa-miR-7-2-3p
- hsa-miR-6859-3p

microRNA set: SF1
